GO term: Bcl3/NF-kappaB2 complex
Species: Bos taurus
Database: Gene Ontology annotations
Description: A protein complex containing one Bcl protein and one or more copies of NF-kappaB2; formation of complexes of different stoichiometry depends on the Bcl3:NF-kappaB2 ratio, and allow Bcl3 to exert different regulatory effects on NF-kappaB2-dependent transcription.
Identifier: GO:0033257
Synonyms: Bcl3-p52 complex
Parent terms: is a I-kappaB/NF-kappaB complex
Aspect: cellular component
Evidence codes: IBA biological aspect of ancestor; IEA electronic annotation; ISS sequence or structural similarity

Genes annotated directly (2):
- BCL3 (BCL3 transcription coactivator): part of, ISS; IBA; IEA
- NFKB2 (nuclear factor kappa B subunit 2): part of, IEA
